Gene set: Lymphomatoid papulosis
Species: Homo sapiens
Database: Enrichr library Rare Diseases GeneRIF Gene Lists
Set type: genes associated with a disease
Resource: https://www.ncbi.nlm.nih.gov/gene/about-generif

Genes (16):
PDGFRA, DICER1, TYK2, FOXP3, TNFRSF8, FIP1L1, NPM1, PDCD1, TOX, MYC, CLU, IRF4, CD3G, ID2, FSCN1, TP63
